# positive regulation of hepatocyte apoptotic process

Organism: Mus musculus
Source: Gene Ontology annotations
Aspect: biological process
Evidence codes: ISO sequence orthology

Any process that activates or increases the frequency, rate or extent of hepatocyte apoptotic process.

Genes annotated directly (1):
- Selplg (selectin, platelet (p-selectin) ligand): involved in, ISO

Identifier: GO:1903945
Synonyms: up regulation of hepatocyte apoptotic process; up-regulation of hepatocyte apoptotic process; upregulation of hepatocyte apoptotic process
Parent terms: is a regulation of hepatocyte apoptotic process; is a positive regulation of epithelial cell apoptotic process
Regulates: positively regulates hepatocyte apoptotic process
